Organism: Saccharomyces cerevisiae S288C
Source: Gene Ontology annotations
Aspect: molecular function
Evidence codes: IEA electronic annotation; IMP mutant phenotype; TAS traceable author statement

Genes annotated directly (3):
- GPR1 (Gpr1p): enables, IMP PMID:15494315
- RGT2 (glucose sensor): enables, IMP PMID:29954842; IEA
- SNF3 (glucose sensor): enables, TAS PMID:10477308; IEA

Genes annotated directly: enables, IEA (5):
- EMI2 (putative glucokinase)
- GLK1 (glucokinase)
- HXK1 (hexokinase 1)
- HXK2 (hexokinase 2)
- NGK1 (hexokinase)

GO term: D-glucose binding
Binding to D-enantiomers of glucose.
Identifier: GO:0005536
Parent terms: is a monosaccharide binding
